Organism: Homo sapiens
Source: Alliance of Genome Resources disease annotations
Evidence codes: IAGP association of genotype and phenotype; IEP expression pattern

Associated genes (1):
- ITM2B (integral membrane protein 2B): implicated, IAGP | marker, IEP PMID:11159188

Disease: ITM2B-related cerebral amyloid angiopathy 1
A cerebral amyloid angiopathy characterized by onset in the 4th to 6th decade of life, progressive mental deterioration, spasticity, muscular rigidity but no tremors, spontaneous movements or sensory changes that has material basis in heterozygous mutation in the ITM2B gene on chromosome 13q14.
Identifier: DOID:0070029
Synonyms: ABRI AMYLOIDOSIS; cerebral amyloid angiopathy, British type; familial British dementia; FBD; presenile dementia with spastic ataxia
Parent terms: is a autosomal dominant disease; is a CST3-related cerebral amyloid angiopathy; is a cerebral amyloid angiopathy
